regulation of viral genome replication
Gallus gallus, Gene Ontology annotations

Any process that modulates the frequency, rate or extent of viral genome replication.

Identifier: GO:0045069
Parent terms: is a regulation of viral life cycle
Regulates: regulates viral genome replication
Child terms with annotated genes: positive regulation of viral genome replication (20); negative regulation of viral genome replication (15); regulation of single stranded viral RNA replication via double stranded DNA intermediate (3)
Aspect: biological process
Evidence codes: IEA electronic annotation

Genes annotated directly (1):
- BCL2 (BCL2 apoptosis regulator): involved in, IEA

Further genes annotated to more specific terms (33):
IFIH1, PROX1, AICDA, SRPK2, TARBP2, FKBP6, VAPB, NOTCH1, PPID, IFNL3A, PPIE, SPINK5, PLSCR1, DDB1, ADAR, RSAD2, PPIH, PDE12, A0A8V0ZER3, HACD3, OASL, INPP5K, CNOT7, EIF2AK2, LARP1,
RNASEL, RAD23A, SRPK1, N4BP1, ADARB1, STAU1, NR5A2, TOP2B
